MYRISTIC ACID
Homo sapiens, Probes & Drugs

Targets (17):
- ABL1 (ABL proto-oncogene 1, non-receptor tyrosine kinase): inhibitor
- CALM1 (calmodulin 1): inhibitor
- CALM2 (calmodulin 2): inhibitor
- CALM3 (calmodulin 3): inhibitor
- FFAR1 (free fatty acid receptor 1): agonist; biochemical pActivity 4.8
- FFAR4 (free fatty acid receptor 4): agonist; biochemical pActivity 5.2
- FKBP1A (FKBP prolyl isomerase 1A): inhibitor
- GPR84 (G protein-coupled receptor 84): biochemical pActivity 4.84; cellular pActivity 5.15
- HDAC11 (histone deacetylase 11): biochemical pActivity 5.16
- LEF: biochemical pActivity 4.5
- PPARA (peroxisome proliferator activated receptor alpha): biochemical pActivity 5.27; cellular pActivity 4.89
- PPARD (peroxisome proliferator activated receptor delta): biochemical pActivity 4.62
- PPARG (peroxisome proliferator activated receptor gamma): biochemical pActivity 4.68
- TEAD2 (TEA domain transcription factor 2): stabiliser; covalent
- TEAD4 (TEA domain transcription factor 4): stabiliser; covalent
- TLR2 (toll like receptor 2): cellular pActivity 5.3
- TLR4 (toll like receptor 4): inhibitor
